Organism: Gallus gallus
Source: Gene Ontology annotations
Aspect: molecular function
Evidence codes: IBA biological aspect of ancestor; IEA electronic annotation

Genes annotated directly (4):
- GLRA1 (glycine receptor alpha 1): contributes to, IBA | enables, IEA
- GLRA2 (glycine receptor alpha 2): enables, IEA
- GLRA3 (glycine receptor alpha 3): contributes to, IBA | enables, IEA
- GLRB (glycine receptor beta): contributes to, IBA; IEA | enables, IEA

GO term: extracellularly glycine-gated chloride channel activity
Enables the transmembrane transfer of a chloride ion by a channel that opens when glycine is bound by the channel complex or one of its constituent parts on the extracellular side of the plasma membrane.
Identifier: GO:0016934
Synonyms: extracellular-glycine-gated chloride channel activity
Parent terms: is a inhibitory extracellular ligand-gated monoatomic ion channel activity; is a chloride channel activity; is a extracellularly glycine-gated ion channel activity; is a ligand-gated monoatomic anion channel activity
